Organism: Homo sapiens
Source: Gene Ontology annotations
Aspect: molecular function
Further genes annotated only to more specific terms: 889
Evidence codes: IDA direct assay; IEA electronic annotation; IPI physical interaction; ISS sequence or structural similarity; NAS non-traceable author statement; TAS traceable author statement

Genes annotated directly (31):
- MYLIP (myosin regulatory light chain interacting protein): enables, IDA PMID:10593918; IEA
- TOR1AIP1 (torsin 1A interacting protein 1): enables, IPI with VIM PMID:16361107
- PACSIN3 (protein kinase C and casein kinase substrate in neurons 3): enables, ISS; IEA
- NCKIPSD (NCK interacting protein with SH3 domain): enables, NAS PMID:10619843
- SLC8A1 (solute carrier family 8 member A1): enables, IDA PMID:16292983
- CORO1A (coronin 1A): enables, ISS; IEA
- DLG1 (discs large MAGUK scaffold protein 1): enables, TAS PMID:8825652
- SORBS1 (sorbin and SH3 domain containing 1): enables, TAS PMID:10085297
- CAPN2 (calpain 2): enables, NAS PMID:12150984; IEA
- CAPN10 (calpain 10): enables, ISS
- DLG5 (discs large MAGUK scaffold protein 5): enables, IDA PMID:12657639
- DUSP3 (dual specificity phosphatase 3): enables, IPI with PXN PMID:28759036
- ABI1 (abl interactor 1): enables, TAS PMID:9593709
- ANK3 (ankyrin 3): enables, ISS; ISS PMID:21223964
- PKD2 (polycystin 2, transient receptor potential cation channel): enables, IDA PMID:10760273
- FABP3 (fatty acid binding protein 3): enables, IPI with NEBL PMID:17987659
- MYPN (myopalladin): enables, IPI with UniProtKB:Q04020 PMID:11309420
- RPH3AL (rabphilin 3A like (without C2 domains)): enables, TAS PMID:9367993
- DES (desmin): enables, IPI with UniProtKB:Q04020 PMID:11309420
- ALDOC (aldolase, fructose-bisphosphate C): enables, IDA PMID:9244396
- NEBL (nebulette): enables, IDA PMID:10470015; IPI with LDB3 PMID:17987659
- DYRK1A (dual specificity tyrosine phosphorylation regulated kinase 1A): enables, IPI with NEFH PMID:24327345
- ALDOB (aldolase, fructose-bisphosphate B): enables, IDA PMID:9244396
- LDB3 (LIM domain binding 3): enables, IPI with NEBL PMID:17987659
- LIN7C (lin-7 cell polarity scaffold C): enables, IPI with NEBL PMID:17987659
- PKD2L1 (polycystin 2 like 1, transient receptor potential cation channel): enables, IPI with TNNI3 PMID:12809519
- ALDOA (aldolase, fructose-bisphosphate A): enables, IDA PMID:9244396
- FLNC (filamin C): enables, IPI with NEBL PMID:17987659; IPI with UniProtKB:Q90684 PMID:17987659
- TOR1A (torsin family 1 member A): enables, IPI with VIM PMID:16361107; IPI with VIM PMID:18827015; IPI with PLEC PMID:18827015; IEA
- TPM1 (tropomyosin 1): enables, IPI with NEBL PMID:17987659
- ACTN2 (actinin alpha 2): enables, IDA PMID:10427098; IDA PMID:11699871; IEA

Genes annotated directly: enables, IEA (42):
- ACTN1 (actinin alpha 1)
- ANXA2 (annexin A2)
- ANXA2P2 (annexin A2 pseudogene 2)
- CACNA1D (calcium voltage-gated channel subunit alpha1 D)
- CALD1 (caldesmon 1)
- CRK (CRK proto-oncogene, adaptor protein)
- CRYAB (crystallin alpha B)
- CTNNA1 (catenin alpha 1)
- DIAPH3 (diaphanous related formin 3)
- EPB41 (erythrocyte membrane protein band 4.1)
- EPB41L1 (erythrocyte membrane protein band 4.1 like 1)
- EPB41L2 (erythrocyte membrane protein band 4.1 like 2)
- EPB41L3 (erythrocyte membrane protein band 4.1 like 3)
- EPB41L4A (erythrocyte membrane protein band 4.1 like 4A)
- EPB41L4B (erythrocyte membrane protein band 4.1 like 4B)
- EPB41L5 (erythrocyte membrane protein band 4.1 like 5)
- EZR (ezrin)
- FARP1 (FERM, ARH/RhoGEF and pleckstrin domain protein 1)
- FARP2 (FERM, ARH/RhoGEF and pleckstrin domain protein 2)
- FRMD3 (FERM domain containing 3)
- FRMD5 (FERM domain containing 5)
- KIF3A (kinesin family member 3A)
- KRT2 (keratin 2)
- LSP1 (lymphocyte specific protein 1)
- MSN (moesin)
- MYO10 (myosin X)
- MYO19 (myosin XIX)
- MYO7A (myosin VIIA)
- NF2 (NF2, moesin-ezrin-radixin like (MERLIN) tumor suppressor)
- PACSIN1 (protein kinase C and casein kinase substrate in neurons 1)
- PACSIN2 (protein kinase C and casein kinase substrate in neurons 2)
- PDLIM3 (PDZ and LIM domain 3)
- PLEC (plectin)
- PTPN3 (protein tyrosine phosphatase non-receptor type 3)
- PTPN4 (protein tyrosine phosphatase non-receptor type 4)
- RDX (radixin)
- SLC4A1 (solute carrier family 4 member 1 (Diego blood group))
- SPEF1 (sperm flagellar and cilia associated 1)
- SPTBN4 (spectrin beta, non-erythrocytic 4)
- SPTBN5 (spectrin beta, non-erythrocytic 5)
- TNNC1 (troponin C1, slow skeletal and cardiac type)
- TTN (titin)

GO term: cytoskeletal protein binding
Binding to a protein component of a cytoskeleton (actin, microtubule, or intermediate filament cytoskeleton).
Identifier: GO:0008092
Parent terms: is a protein binding
Child terms with annotated genes: actin binding (386); cytoskeletal regulatory protein binding (2); tropomyosin binding (15); tubulin binding (398); myosin binding (74); vinculin binding (12); kinesin binding (44); troponin C binding (5); ankyrin binding (19); spectrin binding (28); filamin binding (13); troponin I binding (4); troponin T binding (4); titin binding (13); telethonin binding (5); dynactin binding (14); actinin binding (37); tau protein binding (43); FATZ binding (3); talin binding (1)
